Organism: Homo sapiens
Source: Harmonizome dataset Reactome Pathways 2024
Set type: pathway
Association: protein-pathway associations from curated pathways
Measurement: association by literature curation

Genes (10):
DBT, DLAT, DLST, FDX1, GCSH, LIAS, LIPT1, LIPT2, NDUFAB1, NFU1

Gene list: Protein lipoylation
The addition of a lipoyl group to an amino acid residue in a protein. (Gene Ontology, GO_0009249)
Link: https://reactome.org/PathwayBrowser/#/R-HSA-9857492
